Relations of Homo sapiens ZC3H7A in MSigDB transcription factor motif sets, through Pathway Commons

ZC3H7A has its expression controlled by FOXO4; VSX1.